# PMC7670488-Table 2.XLSX-up-regulated-supplementary Table2 Significant Changes In Transcript Abundance Between Two Cattle Breeds

Organism: Homo sapiens
Source: Enrichr library Rummagene signatures
Set type: gene sets mined from supplementary tables of open-access papers
Resource: https://rummagene.com/

Labelled up (79):
- ANXA1 (annexin A1)
- CRIP1 (cysteine rich protein 1)
- FAU (FAU ubiquitin like and ribosomal protein S30 fusion)
- GMFG (glia maturation factor gamma)
- IFIT2 (interferon induced protein with tetratricopeptide repeats 2)
- IFITM1 (interferon induced transmembrane protein 1)
- IFITM3 (interferon induced transmembrane protein 3)
- IGLL1 (immunoglobulin lambda like polypeptide 1)
- IGLL5 (immunoglobulin lambda like polypeptide 5)
- ISG15 (ISG15 ubiquitin like modifier)
- JCHAIN (joining chain of multimeric IgA and IgM)
- MX1 (MX dynamin like GTPase 1)
- MX2 (MX dynamin like GTPase 2)
- MYL6 (myosin light chain 6)
- PPIA (peptidylprolyl isomerase A)
- RNASE6 (ribonuclease A family member 6)
- RPL10A (ribosomal protein L10a)
- RPL11 (ribosomal protein L11)
- RPL12 (ribosomal protein L12)
- RPL13A (ribosomal protein L13a)
- RPL14 (ribosomal protein L14)
- RPL17 (ribosomal protein L17)
- RPL19 (ribosomal protein L19)
- RPL21 (ribosomal protein L21)
- RPL22 (ribosomal protein L22)
- RPL23 (ribosomal protein L23)
- RPL26 (ribosomal protein L26)
- RPL26L1 (ribosomal protein L26 like 1)
- RPL27 (ribosomal protein L27)
- RPL27A (ribosomal protein L27a)
- RPL28 (ribosomal protein L28)
- RPL3 (ribosomal protein L3)
- RPL30 (ribosomal protein L30)
- RPL31 (ribosomal protein L31)
- RPL32 (ribosomal protein L32)
- RPL36 (ribosomal protein L36)
- RPL36A (ribosomal protein L36a)
- RPL37 (ribosomal protein L37)
- RPL37A (ribosomal protein L37a)
- RPL37AP8 (ribosomal protein L37a pseudogene 8)
- RPL38 (ribosomal protein L38)
- RPL39 (ribosomal protein L39)
- RPL6 (ribosomal protein L6)
- RPL7 (ribosomal protein L7)
- RPL7A (ribosomal protein L7a)
- RPL9 (ribosomal protein L9)
- RPLP0 (ribosomal protein lateral stalk subunit P0)
- RPLP0P6 (ribosomal protein lateral stalk subunit P0 pseudogene 6)
- RPLP1 (ribosomal protein lateral stalk subunit P1)
- RPLP2 (ribosomal protein lateral stalk subunit P2)
- RPS10 (ribosomal protein S10)
- RPS11 (ribosomal protein S11)
- RPS12 (ribosomal protein S12)
- RPS14 (ribosomal protein S14)
- RPS15 (ribosomal protein S15)
- RPS15A (ribosomal protein S15a)
- RPS16 (ribosomal protein S16)
- RPS17 (ribosomal protein S17)
- RPS2 (ribosomal protein S2)
- RPS20 (ribosomal protein S20)
- RPS21 (ribosomal protein S21)
- RPS24 (ribosomal protein S24)
- RPS25 (ribosomal protein S25)
- RPS27 (ribosomal protein S27)
- RPS27A (ribosomal protein S27a)
- RPS29 (ribosomal protein S29)
- RPS3 (ribosomal protein S3)
- RPS7 (ribosomal protein S7)
- RPS8 (ribosomal protein S8)
- RPS9 (ribosomal protein S9)
- S100A11 (S100 calcium binding protein A11)
- S100A8 (S100 calcium binding protein A8)
- S100A9 (S100 calcium binding protein A9)
- SRGN (serglycin)
- TMSB10 (thymosin beta 10)
- TMSB4X (thymosin beta 4 X-linked)
- TPT1 (tumor protein, translationally-controlled 1)
- TPT1P8 (TPT1 pseudogene 8)
- UBA52 (ubiquitin A-52 residue ribosomal protein fusion product 1)

Study: PMC7670488
